GO term: peptidyl-lysine N6-myristoyltransferase activity
Species: Danio rerio
Database: Gene Ontology annotations
Description: Catalysis of the transfer of a myristoyl group to the N6 nitrogen atom on a lysine residue of a peptide or protein molecule.
Identifier: GO:0018030
Parent terms: is a myristoyltransferase activity; is a catalytic activity, acting on a protein
Child terms with annotated genes: CoA-dependent peptidyl-lysine N6-myristoyltransferase activity (1)
Aspect: molecular function
Evidence codes: ISS sequence or structural similarity

Genes annotated directly (1):
- nmt2 (N-myristoyltransferase 2): enables, ISS
